Organism: Homo sapiens
Source: ChEA3, GTEx co-expression library
Content: the 300 genes whose expression follows the factor's most closely across GTEx samples

Co-expressed genes (300):
NFKB2, CD40, CD274, RELB, TMSB4X, IL18BP, LAP3, WARS1, PARP14, SNHG15, GBP1, UBE2L6, IFI16, MSN, NFKBIE, NFKB1, TRPV2, TAP2, HAPLN3, TAP1, LILRB1, HLA-DQA1, MSC, OAS2, SNORA64,
HLA-DPA1, MAP3K8, HLA-DRA, GABPB1, FKBP1A, PLSCR1, MIR3667HG, ICAM1, ETS1, CCL2, PSMB9, PTPN1, HLA-DRB1, CIITA, IRF8, TNFRSF8, ADAMTS9, LINC01684, IRF1, IFNAR2, IL3RA, KLHDC2, CD86, WDFY4, CD38,
SLAMF1, CXCL10, CPNE8, APOL2, SH2B3, HLA-DQB1, SLAMF7, ZNF878, CD74, EBI3, ZNF267, TNF, RFTN1, TNFAIP2, TRIM22, HLA-DOA, TNFAIP3, ARHGDIA, LSM6, STAP1, PAX5, IFIH1, ENO1, TLR7, CD80,
APOL1, TLNRD1, POU2AF1, PNOC, IFI35, SLC2A6, CDK17, SP100, IL21R, UBN2, LINC00996, FCHSD2, SPN, BTK, RIPK2, NEK6, BIRC3, TNFRSF13B, LINC01480, HLA-DPB1, LPXN, NRROS, RAB8B, CLEC17A, PLCG2,
VOPP1, PLEKHG2, HLA-F, BCAS4, P2RY10, DOCK2, CDK2, IRF5, TMEM106A, ENTPD1, CD48, IRF4, CLECL1, GRAP, BTLA, HLA-DMA, VPS52, ARID5A, MAP4K1, HLA-DRB6, CHSY1, SCIMP, TMEM156, ADPRH, MIR155HG,
CD70, CD79A, NCKAP1L, ACTB, PNP, BATF, IL15RA, PSMB8, KMT5B, BFSP2, TRAF1, SH3KBP1, MYO1G, MCUB, SAMD9L, ZC3H12D, TLR10, FCRLA, IL2RA, IL7, CXCL11, IKZF3, SOCS4, ICAM2, CD52,
MFNG, PTGIR, LINC01215, TNFAIP8, MCTP1, CD180, MCOLN2, GNGT2, TRAF3, ABI3, TCL1A, CCDC71L, RHOH, SP140, PIM2, PSMB10, SERPINB9, STING1, EPSTI1, MTHFD2, RCOR3, STAT1, SNRPD1, UBE4B, ZNFX1,
FLI1, LINC01678, XXYLT1-AS2, POU2F2, RUFY4, EAF2, FCER2, GBP4, GPR183, RFX5, NCOA6, CCR7, TNFSF9, TNFRSF6B, SAILR, TNFRSF4, GPR55, OSMR, LY86, CLEC2D, SNORA52, SCARNA9, LTA, MFHAS1, RPRD2,
SLAMF6, TNIP2, HELZ2, ARPC1B, FCRL5, SBNO2, SFMBT2, PSME2, PEX1, IRF7, ITGA4, HELB, ISG20, IFITM3, PFN1, MITD1, CD84, MX1, DDX21, EIF2AK2, TMC6, RILPL2, ERH, NAPSB, TNFRSF13C,
TNFRSF17, RAP1B, SNRPB2, PLEKHO2, OAS3, BCL3, STOM, APOBEC3H, PLEK, PNO1, MEDAG, IRF9, TMEM255B, SNORA62, BSDC1, P2RY8, USP30, POFUT4, LY75, MLKL, GPR4, NUDCD1, COL4A1, AKAP9, APOBEC3G,
CCR6, IFI44L, CD226, LRRC32, ARFGAP2, PTMA, RAB39A, UBE2J1, SIT1, MIR3142HG, SNORA73B, PATJ, HLA-DMB, PTPN2, STAT3, CGAS, CD93, CD27, USP19, SUB1, GRAPL, STK4, SLC25A32, NOLC1, ERG,
MS4A1, LINC01307, HMHB1, APOBEC3D, RNF4, CSTF3-DT, PPP1R18, IFITM1, FAN1, GPR174, MAPK1IP1L, NOD1, MOB1A, MIR5195, DUSP22, NOS3, GIMAP5, PWP2, IL10, LPCAT1, PDCD1LG2, P2RY6, LINC01675, DOCK10, COL4A2-AS1

Transcription factor: BATF3 (basic leucine zipper ATF-like transcription factor 3)
